Organism: Homo sapiens
Source: ChEA3 tissue library, lung
Content: genes co-expressed with the factor in samples of this tissue

Co-expressed genes (300):
FAM166AP6, FAM24A, OR2AG1, OR4F7P, MTND3P13, RP11-104H15.12, MTND4P27, CTD-2613O8.1, PCBP2P3, TRIM64DP, ABHD17AP9, FAM8A6P, OR2F2, PDHA2, OR14C36, TRIM60P15, BTF3P14, UGT2B29P, PIGPP4, OR2AP1, RPSAP68, AP000403.3, ZNF646P1, FABP3P2, RP11-182E14.1,
SLC20A1P3, C11orf40, OR7E160P, MTND1P28, RP11-501H19.2, RP4-591B8.3, RP11-88L20.1, GLUD1P9, C1QL1P1, AC005255.6, OR2T6, KRTAP25-1, AC136352.1, RP11-179G8.1, LYPLA1P1, RP11-344N17.11, USP17L27, USP17L28, USP17L29, USP17L30, RP11-342M1.6, HIRAP1, RP11-282M24.1, SSX8P, NDUFS5P4,
LIPT1P1, RP11-768G3.1, OR5T3, RP11-534P19.1, RP11-16P20.2, C16orf78, SAGE3P, AC090954.5, RP11-534I8.1, OR51L1, RP11-168P6.2, PCNAP1, RP3-431A14.4, FATE1, IQCF4P, CKS1BP5, FMO10P, ABCD1P2, MAPRE1P3, RP11-344N17.9, B3GALNT2P1, HSD3BP2, KLK15, LONRF2P2, SNX18P5,
RP11-959I15.1, RP11-366M4.19, FTHL17, P2RY10BP, OR6C3, RP11-402P6.2, TBC1D3P6, OR2G6, UQCRC2P1, RP11-746P2.6, MARK2P13, RP11-382M14.1, PRR35, FOLH1B, RPL35P6, OR11H2, CICP13, ABCB10P3, RP11-468N14.5, RPL32P35, MED15P8, RP11-399F4.1, TRIM60P13, RP11-560G2.2, KRT125P,
OR6B3, MAGEE2, KCTD9P6, RP11-309P22.1, VN2R3P, GUCY2F, IFNA16, OPN1MW3, GFRA4, OR4K15, SLC22A12, USP17L4, WIZP1, RP11-59D5__B.3, RP11-626K17.5, MRPS15P1, RP11-314A15.3, HNRNPA1P9, AC018880.1, RP11-1042B17.2, RP11-126O22.9, OR5BB1P, KYNUP2, RP11-445P17.5, PPIAP17,
RP11-613E4.5, SPATA31F2P, TMEM174, CH17-184J24.1, ZNF114P1, TUBB4BP5, RP11-326A19.2, ACTL9, RP11-380I10.3, RP11-390F10.3, FAM90A18, FAM90A19, MTND5P35, WBP1LP11, MAPK6P4, PSKH2, RP11-433P17.1, OR10G6, RPSAP34, DNAJB8, AC018892.9, ARL2BPP8, RP11-365D23.4, RP11-589N15.1, DUX4L33,
PCNPP2, FTLP13, OR5B3, RP11-684B2.5, CEACAMP1, MTND1P26, SUPT20HL2, THEMIS3P, RP11-529A4.15, GOLGA8EP, SLC34A1, RP11-192B18.1, USP17L24, USP17L25, USP17L26, OR2T12, GARIN3, OR52N3P, AC092638.1, RNF152P1, CROCCP1, OR4L1, MIOXP1, CH507-254M2.5, OR13A1,
PRAMEF15, NUTF2P7, MTND1P24, RPL9P15, RP11-372K20.1, KRTAP8-3P, OR10G4, RPL19P18, CTD-2014B16.1, NXPE2P1, VWA8P1, KRT8P26, DUX4L34, PRAMEF22, POM121L3P, RP11-667M19.5, RP11-288D15.1, EI24P3, RP11-325M4.2, OR8K5, VN1R36P, CST9, CTC-499B15.1, PRAMEF34P, BRS3,
RP5-998G20.1, OR5BM1P, RP11-545E8.1, CH17-118O6.4, GAS2L1P1, RPL5P27, OR6C1, RP13-539F13.2, FEM1AP2, RPS6P23, CT47B1, RP11-955H22.4, SPRR2B, GUCY2GP, OR4C15, RP4-669B10.6, RP13-147D17.1, SLC25A6P5, RP11-380D15.2, OR8K4P, OR51I2, TMEM89, RP11-548K12.5, NPAP1P6, RP1-20N18.10,
FNDC7, RP11-536C10.21, CTD-2533G20.1, OR5B19P, FKBP4P1, DUX4L28, RP11-30H9.1, CSF3, KRT18P54, RP11-696L21.2, RP11-291C6.1, SPO11, C1QBPP1, MTND4P5, HMGN1P2, TCEAL4P1, OR8A2P, CICP20, AC106883.1, OR3D1P, STRCP1, MIPEPP1, RP4-620E11.5, VN1R13P, NODAL,
ZNF541, XXBAC-BPG111L9.8, PAWRP1, POU5F1P2, TMPRSS11GP, BPIFB6, TPM3P3, LA16C-60G3.6, SAMM50P1, CTD-3073N11.7, CRISP1, FAM90A10, OR4C45, RP11-358N4.6, KRTAP9-12P, RP11-14I2.2, RP11-340I6.5, AC226150.3, TRIM49B, KRTAP19-1, AGGF1P3, NTMT2, PAIP1P1, TEX13D, AC079112.1,
RP11-160C18.2, SPATA31A6, OR5BN2P, OR7G2, GSX1, RP11-334E6.4, GRAMD4P8, MARVELD2, IRX1P1, LCN8, RP11-331F4.4, PABPC1P8, CDRT15P5, POM121L1P, OR4Q1P, MTND2P40, EGR4, RP4-718P11.1, MTCYBP12, AC104131.1, SBF1P1, ZNF479, BX842568.2, RP11-790I12.6, ELOA3DP

Transcription factor: ETV3L (ETS variant transcription factor 3 like)
